Organism: Aspergillus nidulans FGSC A4
Source: Gene Ontology annotations
Aspect: biological process
Evidence codes: IBA biological aspect of ancestor

Genes annotated directly (2):
- ANIA_01219 (putative nuclear localization protein): involved in, IBA
- ANIA_04239 (chromatin structure-remodeling complex subunit RSC7): involved in, IBA

GO term: DNA methylation-dependent constitutive heterochromatin formation
Formation of constitutive heterochromatin by a pathway that includes methylation of genomic DNA such as CpG islands.
Identifier: GO:0006346
Synonyms: DNA methylation-dependent heterochromatin assembly; DNA methylation-dependent heterochromatin formation
Parent terms: is a constitutive heterochromatin formation
